Organism: Mus musculus
Source: Enrichr library CellMarker 2024
Set type: marker genes of a cell type
Resource: http://bio-bigdata.hrbmu.edu.cn/CellMarker/

Genes (30):
Atp5f1a Cdc42bpb Chd4 Clcnkb Col18a1 Ctnnb1 Cttn Ddx6 Enpp5 Gclc Hepacam2 Insrr Itgav Laptm4b Mprip Ogdh Parm1 Pip4k2c Psmd2 Rhbg Sdha Sec23b Slc26a4 Slc43a2 Smpd1
Sox4 St14 Syt7 Tmem117 Tmem50b

Gene list: Collecting Duct Transient Cell Kidney Mouse
